Phenotype: vertebral artery
Species: Danio rerio
Database: ZFIN single-gene phenotypes, by affected structure or process
Description: Is an pair of arteries that form from the intersegmental vessels at the level of the base of the spinal cord, adjacent to the myotome.
Identifier: ZFA:0005033
Synonyms: vertebral arteries
Parent terms: is a artery
Aspect: zebrafish anatomy

Genes whose perturbation gives this phenotype (3):
- hoxd4a (homeobox D4a): (aplastic) AB + MO1-hoxd4a ZDB-PUB-130416-9
- kcnh6a (potassium voltage-gated channel subfamily H member 6a): (present) kcnh6a<tb218/tb218> ZDB-PUB-100625-24
- vegfab (vascular endothelial growth factor Ab): (absent) vegfab<bns92/bns92>; ci1Tg ZDB-PUB-170901-9
